Organism: Rattus norvegicus
Source: Alliance of Genome Resources disease annotations
Evidence codes: IEA electronic annotation

Associated genes (4):
- Cacna1s (calcium voltage-gated channel subunit alpha1 S): implicated via orthology, IEA based on CACNA1S (Hsa)
- Cacng1 (calcium voltage-gated channel auxiliary subunit gamma 1): implicated via orthology, IEA based on CACNG1 (Hsa)
- Ryr1 (ryanodine receptor 1): implicated via orthology, IEA based on RYR1 (Hsa); IEA based on Ryr1 (Mmu), unc-68 (Cel)
- Ryr2 (ryanodine receptor 2): implicated via orthology, IEA based on unc-68 (Cel)

Further genes annotated to more specific terms (4):
- Chrng (cholinergic receptor nicotinic gamma subunit)
- Myh3 (myosin heavy chain 3)
- Stac3 (SH3 and cysteine rich domain 3)
- Tpm2 (tropomyosin 2)

Disease: malignant hyperthermia
A muscle tissue disease that is characterized by a drastic and uncontrolled increase in skeletal muscle oxidative metabolism, which overwhelms the body's capacity to supply oxygen, remove carbon dioxide, and regulate body temperature and that has material basis in heterozygous mutation in the ryanodine receptor gene (RYR1) on chromosome 19q13. Manifestations of malignant hyperthermia (MH) are precipitated by certain volatile anesthetics (i.e., halothane, isoflurane, sevoflurane, desflurane, enflurane), either alone or in conjunction with a depolarizing muscle relaxant (specifically, succinylcholine).
Identifier: DOID:8545
Synonyms: anesthesia hyperthermia; anesthesia related hyperthermia; anesthesia related hyperthermias; malignant hyperpyrexia; malignant hyperpyrexia due to anesthesia; malignant hyperpyrexias
Parent terms: is a autosomal dominant disease; is a muscle tissue disease; is a Postoperative Complications; is a Hyperthermia; is a Intraoperative Complications
Child terms with annotated genes: congenital myopathy 13 (1); contractures, pterygia, and spondylocarpotarsal fusion syndrome (3); King Denborough syndrome (1)
